microRNA set: long-chain fatty acid-CoA ligase activity (GO:0004467)
Species: Mus musculus
Database: miEAA, GO Annotations indirect mature

microRNAs (14):
mmu-miR-665-3p, mmu-miR-3089-5p, mmu-miR-804, mmu-miR-15a-5p, mmu-miR-706, mmu-miR-181a-5p, mmu-miR-224-5p, mmu-miR-1195, mmu-miR-24-3p, mmu-miR-501-5p, mmu-miR-362-5p, mmu-miR-340-5p, mmu-miR-3082-5p, mmu-miR-26a-5p
